# ATORVASTATIN CALCIUM

Organism: Homo sapiens
Source: DSigDB
Evidence: approved drug, PubChem bioassay activity

Targets (7):
- ESR1 (estrogen receptor 1): Potency 29.8493 uM
- TDP1 (tyrosyl-DNA phosphodiesterase 1): Potency 14.9631 uM
- HMGCR (3-hydroxy-3-methylglutaryl-CoA reductase)
- CYP19A1 (cytochrome P450 family 19 subfamily A member 1)
- NR3C1 (nuclear receptor subfamily 3 group C member 1): Potency 9.4145 uM
- PPARG (peroxisome proliferator activated receptor gamma)
- NFE2L2 (NFE2 like bZIP transcription factor 2): Potency 13.183 uM
